# xanthine DNA N-glycosylase activity

Organism: Candidozyma auris
Source: Gene Ontology annotations
Aspect: molecular function
Evidence codes: IEA electronic annotation

DNA N-glycosylase activity acting on deaminated guanine (xanthine).

Genes annotated directly (1):
- B9J08_002385: enables, IEA

Identifier: GO:0097508
Parent terms: is a deaminated base DNA N-glycosylase activity
